Organism: Sus scrofa
Source: Gene Ontology annotations
Aspect: molecular function
Evidence codes: IBA biological aspect of ancestor; IEA electronic annotation

Genes annotated directly (2):
- AGK: enables, IEA
- CERK: enables, IEA; IBA

GO term: ceramide kinase activity
Catalysis of the reaction: an N-acylsphing-4-enine + ATP = ADP + an N-acylsphing-4-enine 1-phosphate + H+.
Identifier: GO:0001729
Parent terms: is a lipid kinase activity
